PMC5322933-pone.0172430.s013.xls-HG MSC Single Basal Vs MSC AD B-Unnamed 1 MSC
Homo sapiens, Enrichr library Rummagene transcription factors

Study: PMC5322933
Set type: gene sets mined from supplementary tables of open-access papers
Resource: https://rummagene.com/

Genes (547):
ABCA13, ABI3BP, ACAT2, ADAM19, ADAMTS2, ADAMTS6, ADAMTS9, AFF2, AFF3, AIF1, AK5, ALDOC, ALX1, AMPD3, ANGPTL1, ANK3, ANLN, APOBEC3B, APOBEC3D, APOBEC3F, APOBEC3G, APOBEC3H, ARF1, ARHGAP15, ARHGAP28,
ARHGAP31, ARHGDIB, ASPM, ATP10A, ATP1B1, AURKA, AURKB, B2M, BCLAF1, BDKRB1, BEX1, BEX2, BHLHE40, BIRC3, BIRC5, BLM, BMAL2, BRIP1, BST2, BTG1, BUB1, BUB1B, C1QTNF3, C3, CA12,
CADM1, CALCRL, CALD1, CCBE1, CCL2, CCL20, CCL5, CCNA2, CCNB1, CCNB2, CCNL1, CD24, CD44, CD48, CD53, CD82, CD84, CDC20, CDC45, CDCA2, CDCA7, CDCA8, CDCP1, CDK1, CDKN3,
CDT1, CELF2, CENPE, CENPF, CENPH, CENPN, CENPU, CENPW, CEP126, CEP55, CFB, CH25H, CHI3L1, CILP2, CKAP2L, CKS2, CLCN4, CLDN11, CLIP1, CMKLR1, CMPK2, CNTNAP2, COL13A1, COL15A1, COL6A1,
COL7A1, CORO1A, CP, CPA3, CPE, CPM, CPXM2, CRIP1, CRISPLD1, CSF2RB, CSRNP1, CST7, CTNNB1, CTSB, CTSC, CTSG, CXCL1, CXCL2, CXCL3, CXCL5, CXCL6, DAPK1, DCBLD2, DEPDC1, DEPDC1B,
DEPTOR, DLGAP5, DMD, DNAI3, DNAJC12, DNER, DNMT3B, DOCK2, DPT, DPYSL3, DST, DTL, DUSP5, E2F7, E2F8, ECM2, ECRG4, EHBP1, EIF3B, ELANE, ELN, ELOVL2, ELOVL6, EMP1, ENC1,
ENO2, EPB41L3, EPG5, EPHA3, EPHX1, EPSTI1, EREG, ERO1A, ESM1, ETS2, EVI2A, EXOSC6, EYA1, FAM13B, FANCI, FAR2, FAT2, FAT3, FAT4, FBLN5, FGF5, FGF7, FHL1, FLRT3, FNIP2,
FRAS1, FRZB, FUS, FUT1, FZD8, GALNT6, GAS7, GDAP1, GFPT2, GGH, GHR, GINS1, GINS2, GMFG, GSPT1, H2AC4, H2AC8, HACD2, HAS3, HBB, HBD, HDC, HELLS, HES1, HJURP,
HMGA1, HMGCS1, HMMR, HNRNPA1, HNRNPA1L2, HNRNPA1L3, HNRNPD, HNRNPL, HPGDS, HSD11B1, ICAM1, ID3, IFIT1, IFIT1B, IFITM10, IGF1, IKZF1, IL18R1, IL1B, IL6, IL7R, INO80C, INSIG1, IQGAP2, IRAK3,
IRF1, ITGA11, ITGA2B, ITGB3, ITIH5, ITM2A, ITPRIP, JMJD1C, KCNK2, KCNMA1, KIF11, KIF14, KIF15, KIF18A, KIF2C, KIF4A, KIF4B, KIT, KLF6, KLF9, KNL1, KRT14, KRT16, KRT19, KRT33A,
KRTAP1-1, KRTAP1-3, KRTAP1-4, KRTAP1-5, LAMA4, LAPTM5, LAT2, LBP, LCP1, LIF, LIMCH1, LIPG, LMNB1, LMO2, LPXN, LRATD1, LRATD2, LRIG1, LRPAP1, LRRC37A, LRRC37A2, LRRC37A3, LRRC37B, LRRFIP1, LRRN4CL,
LSAMP, MAD2L1, MAFF, MAMDC2, MAP2K6, MAP3K8, MARCHF3, MATN3, MBP, MCM10, MCM5, MCTP1, MCTP2, MELK, MEOX2, MEST, MFAP4, MFAP5, MIDN, MKI67, MLPH, MMAA, MME, MMP1, MMP16,
MMP28, MMP3, MND1, MNDA, MOXD1, MPO, MPPED2, MS4A3, MS4A6A, MS4A6E, MT1X, MT2A, MYB, MYO10, MYOZ2, NACA, NAMPT, NANOS1, NAP1L3, NAV2, NCAPG, NCAPH, NCF4, NDC80, NDP,
NEK2, NFE2L3, NFKBIA, NKAIN2, NKG7, NMB, NOG, NPC1, NQO1, NR4A2, NR4A3, NRIP3, NRROS, NSFL1C, NT5E, NTRK2, NUDT13, NUF2, NUMB, NUSAP1, OIP5, OMD, ORC6, OSBPL10, PADI2,
PALM, PCDH18, PCLAF, PDE1A, PDE1C, PDE4B, PDE4D, PDE5A, PDGFRB, PDPN, PER1, PF4, PF4V1, PFKFB4, PGAM2, PHF19, PHLDA1, PHLDB2, PID1, PIK3AP1, PIMREG, PLAC8, PLAC9, PLAUR, PLCB4,
PLCL1, PLD1, PLEK, PLPP1, PLPP3, PLXDC2, PLXNA2, PMAIP1, PNP, POLE2, POU2F2, PPBP, PPIC, PPP1R13L, PPP1R3C, PRC1, PRELP, PRR11, PRSS23, PSAT1, PSMB9, PTGER2, PTGS2, PTPRC, PTTG1,
PTTG2, PTTG3P, PYHIN1, QSOX1, RAB27B, RAB39B, RAB3B, RAC2, RACGAP1, RAD51, RAD51AP1, RASD1, RASEF, RBPJ, RCAN2, RCBTB2, RGMB, RGS18, RGS2, RGS20, RHAG, RIMS3, RIPOR3, RMI2, RNASE2,
RNASE3, RNASE6, ROR2, RPL22L1, RPS23, RRAD, RRM2, RSPO3, SAMSN1, SAXO6, SCAF4, SCD, SCN2A, SCRG1, SELENOP, SEPTIN11, SERPINE1, SESN3, SFRP1, SGCG, SH3RF2, SHCBP1, SHISA2, SIGLEC15, SIPA1L2,
SLC14A1, SLC2A12, SLC2A14, SLC2A3, SLC2A5, SLC38A1, SLC38A4, SLC38A5, SLC39A8, SLC43A3, SLC7A11, SMOC1, SMOC2, SNAP25, SNCA, SPAG4, SPAG5, SPC25, SPOCD1, SPRY2, SPSB2, SRPX2, SRSF3, ST3GAL6, STARD4,
STC1, STEAP1, STEAP1B, STEAP2, STMN2, SULF1, SULF2, SYBU, SYNE1, SYTL4, TAF9B, TBL1XR1, TBX3, TCEA3, TCF7L2, TESC, TFPI2, TGFBR1, TGIF1, TGM2, THAP2, THBS1, THBS3, THEMIS, THSD4,
TIMP3, TIPARP, TK1, TLCD2, TLR2, TM4SF1, TMED5, TMEM119, TMEM158, TMF1, TMTC4, TNC, TNFAIP3, TNRC6C, TOP2A, TP63, TPBG, TPX2, TRIB1, TRIM14, TRIM23, TRIP13, TTC14, TTK, TTLL5,
TXNL1, TYMS, UBE2C, UBE2D3, UCP2, UFM1, UGCG, UHRF1, UNC5B, USP32, USP6, VAMP8, VEGFA, WDR86, WWC1, ZC3H12A, ZFAND6, ZMYM5, ZNF287, ZNF367, ZNF880, ZWINT
